Organism: Homo sapiens
Source: Probes & Drugs

Targets (11):
- ALDH1A1 (aldehyde dehydrogenase 1 family member A1): biochemical pActivity 7.7
- ATM (ATM serine/threonine kinase): biochemical pActivity 5.45
- FAAH (fatty acid amide hydrolase): covalent; biochemical pActivity 4.31
- FFP: biochemical pActivity 5.75
- HSP90AA1 (heat shock protein 90 alpha family class A member 1): biochemical pActivity 6.42
- HTT (huntingtin): biochemical pActivity 5.25
- MGLL (monoglyceride lipase): covalent; biochemical pActivity 5.63
- PHKA2 (phosphorylase kinase regulatory subunit alpha 2): biochemical pActivity 4.65
- PKM (pyruvate kinase M1/2): biochemical pActivity 5.5
- RPL19A: biochemical pActivity 5.57
- TGR: biochemical pActivity 6.15

Compound: PD135129
